Organism: Candida albicans SC5314
Source: Gene Ontology annotations
Aspect: molecular function
Evidence codes: IBA biological aspect of ancestor

Genes annotated directly (1):
- CAALFM_C210860CA: enables, IBA

GO term: uroporphyrinogen decarboxylase activity
Catalysis of the reaction: uroporphyrinogen-III = coproporphyrinogen + 4 CO2.
Identifier: GO:0004853
Parent terms: is a carboxy-lyase activity
